# TMEM74

Organism: Homo sapiens
Source: miEAA, NPInter mature

microRNAs (3):
hsa-miR-27a-3p, hsa-miR-3169, hsa-miR-367-3p
